# negative regulation of lipid storage

Organism: Homo sapiens
Source: Harmonizome dataset GO Biological Process Annotations 2025
Set type: biological process
Association: gene-biological process associations from curated gene annotations
Measurement: association by literature curation

Any process that modulates the rate, frequency or extent of lipid storage. Lipid storage is the accumulation and maintenance in cells or tissues of lipids, compounds soluble in organic solvents but insoluble or sparingly soluble in aqueous solvents. Lipid reserves can be accumulated during early developmental stages for mobilization and utilization at later stages of development. (Gene Ontology, GO_0010888)

Genes (20):
TREM2, ABCG1, ITGB3, ITGAV, NR1H2, NR1H3, PPARD, PNPLA2, TNF, TTC39B, PPARA, ABHD5, ABCA1, CSRP1, CLSTN3, NFKBIA, PPARG, CES1, PTPN2, IL6

Link: http://amigo.geneontology.org/amigo/term/GO:0010888
